# intracellular sterol transport

Organism: Mus musculus
Source: Gene Ontology annotations
Aspect: biological process
Evidence codes: IBA biological aspect of ancestor; IEA electronic annotation; ISO sequence orthology; ISS sequence or structural similarity

The directed movement of sterols within cells.

Genes annotated directly (5):
- Arv1 (ARV1 homolog, fatty acid homeostasis modulator): involved in, IEA
- Gramd1a (GRAM domain containing 1A): involved in, IBA
- Gramd1b (GRAM domain containing 1B): involved in, IBA
- Gramd1c (GRAM domain containing 1C): involved in, IBA
- Npc2 (NPC intracellular cholesterol transporter 2): involved in, IEA; ISO; ISS PMID:17018531

Further genes annotated to more specific terms (28):
- Stard4 (StAR related lipid transfer domain containing 4)
- Vps51 (VPS51 GARP complex subunit)
- Osbp (oxysterol binding protein)
- Ldlrap1 (low density lipoprotein receptor adaptor protein 1)
- Ldlr (low density lipoprotein receptor)
- Syt7 (synaptotagmin VII)
- Osbpl1a (oxysterol binding protein-like 1A)
- Rilp (Rab interacting lysosomal protein)
- Npc1 (NPC intracellular cholesterol transporter 1)
- Rab7 (RAB7, member RAS oncogene family)
- Vps54 (VPS54 GARP complex subunit)
- Serac1 (serine active site containing 1)
- Vps53 (VPS53 GARP complex subunit)
- Tspo2 (translocator protein 2)
- Abcg1 (ATP binding cassette subfamily G member 1)
- Snord60 (small nucleolar RNA, C/D box 60)
- Vps52 (VPS52 GARP complex subunit)
- Pip4k2a (phosphatidylinositol-5-phosphate 4-kinase, type II, alpha)
- Osbpl2 (oxysterol binding protein-like 2)
- Vps4a (vacuolar protein sorting 4A)
- Relch (RAB11 binding and LisH domain, coiled-coil and HEAT repeat containing)
- Dctn1 (dynactin 1)
- Scp2 (sterol carrier protein 2, liver)
- Abca1 (ATP-binding cassette, sub-family A member 1)
- Arl8b (ADP-ribosylation factor-like 8B)
- Lrp6 (low density lipoprotein receptor-related protein 6)
- Star (steroidogenic acute regulatory protein)
- Tpcn2 (two pore segment channel 2)

Identifier: GO:0032366
Parent terms: is a sterol transport; is a intracellular lipid transport
Child terms with annotated genes: intracellular cholesterol transport (32)
